aromatic-L-amino-acid decarboxylase activity
Sus scrofa, Gene Ontology annotations

Catalysis of the reaction: L-amino acid + H+ = R-H + CO2.

Identifier: GO:0004058
Parent terms: is a carboxy-lyase activity
Child terms with annotated genes: 5-hydroxy-L-tryptophan decarboxylase activity (1); L-dopa decarboxylase activity (1)
Aspect: molecular function
Evidence codes: IBA biological aspect of ancestor; IEA electronic annotation

Genes annotated directly (1):
- DDC (dopa decarboxylase): enables, IEA; IBA
